negative regulation of inhibitory synapse assembly
Canis lupus familiaris, Gene Ontology annotations

Any process that stops, prevents or reduces the frequency, rate or extent of inhibitory synapse assembly.

Identifier: GO:1905703
Synonyms: down regulation of inhibitory synapse assembly; down regulation of inhibitory synapse formation; down-regulation of inhibitory synapse assembly; down-regulation of inhibitory synapse formation; downregulation of inhibitory synapse assembly; downregulation of inhibitory synapse formation
Parent terms: is a negative regulation of synapse assembly; is a regulation of inhibitory synapse assembly
Regulates: negatively regulates inhibitory synapse assembly
Aspect: biological process
Evidence codes: IEA electronic annotation

Genes annotated directly (1):
- CBLN1 (cerebellin 1 precursor): involved in, IEA
